Organism: Mus musculus
Source: Enrichr library Allen Brain Atlas
Set type: genes expressed above or below the brain average in a brain structure
Resource: http://www.brain-map.org/

Up-regulated or higher (301):
Aadac, Aarsd1, Acadvl, Accs, Adam29, Adamts1, Adcyap1, Adgrl2, Aff4, Ager, Agrp, Aimp2, Aldh2, Anks6, Apoe, Ar, Arhgap36, Asb4, Asb6, Atf7, Atic, Atoh1, Atp2c2, Atxn7l1, AW554918,
Bdkrb1, Bsx, Bub3, C10ORF54, C11ORF91, C14ORF180, C17ORF80, C19ORF43, C2ORF49, C2ORF68, C8ORF37, Calcr, Capn10, Cartpt, Cbx5, Ccdc15, Ccdc180, Ccn4, Ccnb1, Cd200, Cd63, Cd8b1, Cdc25c, Cdh2, Cdhr2,
Cdk20, Cdkn2c, Chd2, Cish, Cited1, Clcc1, Cln3, Cnn2, Col6a2, Coq8b, Crabp1, Crb1, Crlf2, Cst11, Cst3, Cul4b, Cul7, Cutc, Dcaf10, Derl2, Dlec1, Dlx1, Dnajc11, Dnajc16, Dock7,
Donson, Dpm3, Dync2h1, Efna5, Eif4a3, Entrep1, Esr1, Esyt3, Ets2, Exosc10, F8, Fbxo8, Fezf1, Fgf3, Fgfr3, Fhl1, Fkbp6, Foxb1, Frat1, Frg1, Fscn2, Fzd5, Fzd8, Gabrq, Gal,
Galns, Gca, Gdpd2, Get1, Ghrhr, Gnai2, Gnas, Gnb2, Gpc3, Gpc4, Gpld1, Gpr101, Gpr171, Gpr174, Gpr35, Gpr50, Gpr85, Gpx3, Grn, Gstz1, Gsx1, Gtf2i, Gtf3c2, Gzmk, Ppox,
Hdac2, Hdc, Hes7, Hook3, Hoxd10, Hspa13, Hspb7, Huwe1, Iah1, Ido1, Ikbkb, Ints8, Irak1, Isl1, Itih3, Itln1, Kcna5, Kcne3, Kcnk13, Kdm4b, Kdm5a, Kiss1, Klhl10, Lancl1, Lca5,
Lepr, Lsm14a, Ltc4s, Mael, Magel2, Mall, Marcksl1, Marveld1, Mcfd2, Mesd, Mki67, Mlc1, Mmaa, Mob3a, Mov10, Mpzl2, Mrgpre, Ms4a8a, Msn, Msrb2, Mthfd2l, Mtm1, Mycbpap, N4bp2, Naa20,
NAT6, Ndn, Ndrg2, Nit2, Nkain4, Nlrc4, Npdc1, Nr5a1, Nup210, Odad1, Or4n5, Otp, Papola, Pcdhgc3, Pcdhgc4, Pcsk1, Pcsk1n, Pdilt, Peg10, Phkb, Pkp1, Pkp3, Plac1, Plac8l1, Plagl1,
Plxnb2, Plxnc1, Pmch, Pnma3, Pold2, Pomc, Popdc1, Pou2af1, Pou5f2, Prmt2, Prpsap2, Psmb11, Psmb4, Rab9b, Rabl2, Rack1, Rbbp6, Rbl1, Rbm14, Rcn1, Rfx1, Rfx7, Rhpn2, Rnase13, Rnase9,
Rnf128, Rnh1, Rnpc3, Rpl19, Rps12, Rps2, Rtl5, Scnn1a, Scnn1g, Sdc2, Sdc4, Senp7, Sft2d2, Sfxn1, Sgpp1, Slamf1, Slc22a13, Slc33a1, Slc35e4, Slc5a3, Slc6a6, Slc7a1, Slit2, Sod1, Sox11,
Spint2, Srsf2, Ssr1, Sst, Stab1, Stmn4, Surf4, Syce1, Sytl4, Tac2, Taf9b, Tars1, TAS2R40, Tbrg4, Tex9, Thap1, Timp2, Tlr2, Tm7sf3, Tmem176a, Tmem176b, Tmem97, Tmlhe, Tmx1, Tnfaip6,
Tnfrsf19, Tnpo1, Tra2b, Trappc5, Trim28, Trim56, Trip4, Trp53, Tsn, Tspan3, Tspan6, Ttc4, Vil1, Vim, Vwa3a, Wdr44, Wif1, Xrn1, Zbp1, Zbtb20, Zdbf2, Zfp346, Zfp580, Zfyve19, Zmym3,
Zmym4

Down-regulated or lower (300):
Rab11a, Dusp23, Pyroxd1, Fmr1, Polr1b, Zfp90, Pptc7, Map3k13, Gpd1, C1ORF189, Depdc1b, Irak1bp1, Pax1, Prpf4b, Tas1r2, Klk8, Sntb1, Itga9, Rpain, Timm10, Mknk2, Exoc3l, Tmed7, SERPINB4, Ezh2,
Acox2, Ckmt2, Dlgap3, Tm4sf1, Plaa, Klhl38, Slc46a2, Yrdc, Cenpi, Jakmip2, Gpatch8, MMP23B, Stk38l, Eif4e, Amdhd1, Fcer1a, Fam131b, Rbm28, Pdcd10, C17ORF67, Mindy3, Zfp804a, Gtpbp3, CCDC169-SOHLH2, Sack1a,
Cpn2, C15ORF61, Nox3, Ccdc134, Trim65, Asap2, Etv1, Pacrg, Pus3, Ripk1, Nudt22, Grid2ip, Cd40lg, Itgb4, Nudt19, Ppp3cc, Lrig2, CCT8L2, Coq3, Fbrsl1, Esf1, Rnft2, Prrt3, H2bc7, Tppp2,
Atp2c1, Mrps24, LOC100129520, Ift122, Lrrc8e, Rbm3, Blm, Pabpc1l, Ube2b, Mybl2, Lrrc8b, Tmem106a, Dnai7, Sgk2, Treml2, Skp2, Aifm1, C2ORF82, Nrn1, Krt32, Pigb, Star, Ube2w, Gapdhs, Ehd1,
Polr1e, Kcna6, Insr, Cyp2r1, Fanca, Tln2, Lpin3, Slc10a5, Cd22, Lipf, Piga, Amtn, Pcnx2, Plch1, Cerk, Spry3, Epha2, Clgn, Ttc39b, Dcun1d3, Gcm1, Gpatch1, Pofut1, Serpina5, Clip1,
Recql, Sap30l, Mark2, Haao, Opa3, Slc25a31, Dcaf6, Zyg11a, Trim7, Ankrd40, Jag1, Ltb, Sash3, Nudt17, Rhbdd3, Klf13, Hcfc1r1, Tmem170, Apol8, Psd4, Cdyl, Elp4, C17ORF64, Pax5, Hs6st1,
F11, Pmel, Pin1, Asprv1, Efhd2, Cpeb3, Nup37, Myo6, Tprkb, Cdk6, Slc26a9, Fbxo27, Ddx46, Mrpl30, Kcnc3, Taok3, Zfp668, Zwilch, Stat2, Mecom, Lcp2, Klrg1, Myo5c, C8ORF34, Acsm5,
Mmp20, Gstk1, Erich1, Tbc1d30, Camp, Aoc3, Cplx1, Nxt2, Has3, Khdc4, Abhd6, Ckm, Pard6a, Ccdc85b, Atg4c, Tlr5, Zswim2, Fbxl20, ZNF707, Dio1, Esco2, Trpm8, Ube3c, Map2k6, Pank1,
Slc44a1, Stk10, C10ORF107, Gna12, Ifi204, Dcbld2, Klrd1, Itgbl1, Tufm, Senp1, Rapgef3, Bpifc, Heg1, Mre11a, Gcnt3, C17ORF99, Naa50, Trim37, Eid2, Gpr160, Ttf2, Aadacl4, Tbc1d20, Pds5a, Surf2,
Tuft1, Fbxl14, Apob, Kcnj12, Pgp, Ddx28, Pphln1, Il9r, Carf, Ppp1r14a, Jmjd4, Spag4, Rasgrp4, Zbtb42, Fbxw9, Tax1bp3, C1ORF210, Cndp2, Vwc2l, Zfp212, TAS2R4, Tatdn1, Inpp5j, Camk1d, Foxi2,
Nrip3, Ybx2, A2ml1, Heatr3, Pigq, Cd207, Or6k2, Krt75, Ms4a1, Tnks, Angptl6, Scrn3, Hnrnph2, Fndc5, Polr3g, Ppp1cb, ZNF174, Kcna1, Abo, Crlf1, Magea10, Kbtbd12, Tmc2, Sarm1, Gcdh,
Tk1, Sfmbt2, Lgi2, Necab3, Eif2a, Anapc11, Snx7, Cercam, Aicda, Gspt1, Txndc8, Borcs8, Vti1a, Ube2g1, Wdr38, Tmem26, Mab21l3, Clmn, Erbb3, G0s2, Klk7, Chit1, Xylb, Mgst3, Rrp1b

Gene list: core of T-DMH
